# Clastothrix

Organism: Homo sapiens
Source: Harmonizome dataset DisGeNET Gene-Disease Associations
Set type: disease
Association: gene-disease associations curated from genetic association studies
Measurement: genetic association by data aggregation from genome-wide association and other genetic association studies

Genes (8):
- ASL (argininosuccinate lyase)
- ERCC2 (ERCC excision repair 2, TFIIH core complex helicase subunit)
- HEPHL1 (hephaestin like 1)
- KRT25 (keratin 25)
- MPLKIP (M-phase specific PLK1 interacting protein)
- SKIC2 (SKI2 subunit of superkiller complex)
- SKIC3 (SKI3 subunit of superkiller complex)
- SPINK5 (serine peptidase inhibitor Kazal type 5)

Link: https://www.disgenet.org/browser/0/1/0/C0263485
